Gene group: Pentraxins (PTX)
Species: Homo sapiens
Database: HGNC gene groups
Description: References: PMID:20357257.
Identifier: HGNC group 1141
Child terms with annotated genes: Long pentraxins (4); Short pentraxins (3)

Long pentraxins (4):
NPTX1, NPTX2, PTX3, PTX4

Short pentraxins (3):
- APCS (amyloid P component, serum)
- CRP (C-reactive protein)
- MPTX1 (mucosal pentraxin 1 (pseudogene))
